# xanthinuria type II

Organism: Homo sapiens
Source: GenCC gene-disease validity submissions

Genes (1):
- MOCOS (molybdenum cofactor sulfurase): definitive (autosomal recessive, ClinGen) PMID:11302742 PMID:14624414; strong (autosomal recessive, Labcorp Genetics (formerly Invitae)) PMID:603592 PMID:11302742; supportive (autosomal recessive, Orphanet) PMID:11302742 PMID:17368066; strong (autosomal recessive, PanelApp Australia) PMID:11302742 PMID:14624414

Identifier: MONDO:0011346
